# increased chemical nociceptive threshold

Organism: Mus musculus (genes given as human orthologs)
Source: Harmonizome dataset MPO Gene-Phenotype Associations
Set type: phenotype
Association: gene-phenotype associations from phenotyping studies of knockout mice
Measurement: association by various assays depending on phenotype

a greater than average concentration at which chemically induced pain sensation is first detectable (Mammalian Phenotype Ontology, MP_0008531)

Genes (25):
- POMK (protein O-mannose kinase)
- PTGS2 (prostaglandin-endoperoxide synthase 2)
- HTR3A (5-hydroxytryptamine receptor 3A)
- BAMBI (BMP and activin membrane bound inhibitor)
- PTGIR (prostaglandin I2 receptor)
- FAAH (fatty acid amide hydrolase)
- CACNA1B (calcium voltage-gated channel subunit alpha1 B)
- TRPM3 (transient receptor potential cation channel subfamily M member 3)
- TRPV1 (transient receptor potential cation channel subfamily V member 1)
- ADCY8 (adenylate cyclase 8)
- HDC (histidine decarboxylase)
- CNR1 (cannabinoid receptor 1)
- PTGER1 (prostaglandin E receptor 1)
- CALCB (calcitonin related polypeptide beta)
- NMUR2 (neuromedin U receptor 2)
- GRIK1 (glutamate ionotropic receptor kainate type subunit 1)
- ADCY1 (adenylate cyclase 1)
- PIRT (phosphoinositide interacting regulator of transient receptor potential channels)
- KCNIP3 (potassium voltage-gated channel interacting protein 3)
- ABCC4 (ATP binding cassette subfamily C member 4 (PEL blood group))
- CACNA1C (calcium voltage-gated channel subunit alpha1 C)
- TRPV4 (transient receptor potential cation channel subfamily V member 4)
- TACR1 (tachykinin receptor 1)
- PROKR1 (prokineticin receptor 1)
- TRPA1 (transient receptor potential cation channel subfamily A member 1)

Link: http://www.informatics.jax.org/searches/Phat.cgi?id=MP:0008531
